Disease: vitiligo
Species: Caenorhabditis elegans
Database: Alliance of Genome Resources disease annotations
Description: An autoimmune disease that causes depigmentation of patches of skin resulting from loss of function or death of melanoctyes.
Identifier: DOID:12306
Synonyms: SLEV1; vitiligo-related systemic lupus erythematosus; VTLG
Parent terms: is a autoimmune disease of skin and connective tissue; is a Hypopigmentation
Evidence codes: IEA electronic annotation

Associated genes (17):
- aph-2 (Nicastrin): implicated via orthology, IEA based on ncstn (Dre)
- C27H6.8 (MYG1 protein C27H6.8): implicated via orthology, IEA based on MYG1 (Sce)
- ctl-1 (Catalase-2): implicated via orthology, IEA based on CAT (Hsa) | marker via orthology, IEA based on CAT (Hsa)
- ctl-2 (Peroxisomal catalase 1): marker via orthology, IEA based on CAT (Hsa) | implicated via orthology, IEA based on CAT (Hsa)
- ctl-3 (Catalase): marker via orthology, IEA based on CAT (Hsa) | implicated via orthology, IEA based on CAT (Hsa)
- daf-12 (Nuclear hormone receptor HR3;Nuclear hormone receptor family member daf-12): implicated via orthology, IEA based on VDR (Hsa)
- hsp-1 (Heat shock protein hsp-1): implicated via orthology, IEA based on HSPA1A (Hsa)
- nhr-48 (Nuclear hormone receptor family member nhr-48;Nuclear receptor domain-containing protein): implicated via orthology, IEA based on VDR (Hsa)
- pbs-1 (Proteasome subunit beta): implicated via orthology, IEA based on PSMB9 (Hsa)
- ptpn-22 (Protein-tyrosine-phosphatase): implicated via orthology, IEA based on PTPN22 (Hsa)
- sod-2 (Superoxide dismutase): implicated via orthology, IEA based on SOD2 (Hsa)
- sod-3 (Superoxide dismutase): implicated via orthology, IEA based on SOD2 (Hsa)
- tyr-1 (Putative tyrosinase-like protein tyr-1): implicated via orthology, IEA based on TYR (Hsa)
- tyr-2 (ShKT domain-containing protein): implicated via orthology, IEA based on TYR (Hsa)
- tyr-3 (Putative tyrosinase-like protein tyr-3): implicated via orthology, IEA based on TYR (Hsa)
- tyr-5 (Tyrosinase copper-binding domain-containing protein): implicated via orthology, IEA based on TYR (Hsa)
- unc-130 (Forkhead box protein unc-130): implicated via orthology, IEA based on FOXD3 (Hsa)
